CUX1 (cut like homeobox 1)
Homo sapiens, TransmiR v3, literature

Activated microRNAs (1):
- hsa-mir-214: PMID 21654638
